Organism: Escherichia coli K-12
Source: Gene Ontology annotations
Aspect: molecular function
Evidence codes: EXP inferred from experiment; IBA biological aspect of ancestor; IDA direct assay; IEA electronic annotation; IMP mutant phenotype

Genes annotated directly (2):
- ubiE: enables, IMP PMID:1444716; EXP PMID:9045837; IEA; IBA
- ubiG (bifunctional 3-demethylubiquinone-8 3-O-methyltransferase and 2-octaprenyl-6-hydroxyphenol methylase): enables, IDA PMID:10419476

GO term: 2-methoxy-6-polyprenyl-1,4-benzoquinol methyltransferase activity
Catalysis of the reaction: a 2-methoxy-6-all-trans-polyprenyl-1,4-benzoquinol + S-adenosyl-L-methionine = a 6-methoxy-3-methyl-2-all-trans-polyprenyl-1,4-benzoquinol + S-adenosyl-L-homocysteine + H+.
Identifier: GO:0008425
Synonyms: 2-polyprenyl-6-methoxy-1,4-benzoquinone methylase activity; 2-polyprenyl-6-methoxy-1,4-benzoquinone methyltransferase activity; coenzyme Q biosynthesis methyltransferase activity; coenzyme Q biosynthetic process methyltransferase activity
Parent terms: is a C-methyltransferase activity
